# developmental and epileptic encephalopathy 109

Organism: Xenopus laevis
Source: Alliance of Genome Resources disease annotations
Evidence codes: IEA electronic annotation

A developmental and epileptic encephalopathy characterized by onset of various types of seizures in the first months or years of life that has material basis in heterozygous mutation in the FZR1 gene on chromosome 19p13.

Associated genes (1):
- fzr1.L (fizzy/cell division cycle 20 related 1 L homeolog): implicated via orthology, IEA based on FZR1 (Hsa)

Identifier: DOID:0070378
Synonyms: DEE109; FZR1-RELATED CONDITION
Parent terms: is a autosomal dominant disease; is a developmental and epileptic encephalopathy
